Disease: Van Maldergem syndrome 1
Species: Homo sapiens
Database: Rat Genome Database disease ontology annotations
Description: A Van Maldergem syndrome that has material basis in homozygous mutation in the DCHS1 gene on chromosome 11p15.
Identifier: DOID:0080585
Synonyms: VMLDS1
Parent terms: is a Van Maldergem syndrome
Evidence codes: IAGP association of genotype and phenotype

Genes annotated directly (1):
- DCHS1 (dachsous cadherin-related 1): IAGP from ClinVar; IAGP from OMIM; IAGP from ClinVar PMID:17576681; 2 more
